microRNA set: ZNF350
Species: Homo sapiens
Database: miEAA, miRTarBase mature

microRNAs (19):
- hsa-miR-4433b-5p
- hsa-miR-582-5p
- hsa-miR-642a-3p
- hsa-miR-6512-5p
- hsa-miR-642b-3p
- hsa-miR-188-3p
- hsa-miR-150-5p
- hsa-miR-5580-3p
- hsa-miR-4433a-5p
- hsa-miR-21-3p
- hsa-miR-3657
- hsa-miR-144-3p
- hsa-miR-4789-3p
- hsa-miR-511-3p
- hsa-miR-885-5p
- hsa-miR-101-3p
- hsa-miR-6504-3p
- hsa-miR-4669
- hsa-miR-181a-5p
